# GBX1 (gastrulation brain homeobox 1)

Organism: Homo sapiens
Source: ChEA3 tissue library, fibroblast
Content: genes co-expressed with the factor in samples of this tissue

Co-expressed genes (300):
CLEC4F, SPDYC, PRDM13, E2F6P4, CDX2, CD207, SHISA8, RPS2, RHOXF1P3, CA2, HOXB9, NKX2-4, PDX1, EN2, HOXD13, RP6-24A23.6, AMOT, POU4F1, HMX1, NKX2-5, SMIM45, SPINK2, BARHL2, LBX1, IRS4,
HEY1, ESX1, CYP4F32P, CA8, RADX, HAPLN2, RPS4X, HS6ST2, GSTM3P1, FOXC1, NUP62CL, FLT4, CKMT1B, ZCCHC12, CSPG5, RHOXF1P1, DUSP15, RPL39, CIMAP1A, RPL15P4, ZNF768, PARP1, IGLVIVOR22-1, MAGEB18, RP11-814E24.1,
INSM2, FOXN4, TSC22D3, CBY2, YPEL4, TUBBP5, DUSP9, OLIG1, DIPK1B, BCOR, GPR27, PYGL, RAC3, RPL4, ZNF703, TOMM20, RXFP4, PRSS30P, GPR151, GPC3, RHOXF1, CDC25A, SLAIN1, CTRB1, CKMT1A,
DADB-110M10.7, XXBAC-BPG32J3.19, TP73, HELT, AP000936.1, RBM11, CDC7, PROK2, BMP7, MCCD1, COQ8A, EEF1G, RNF138, CEBPA, SNX32, ABCC8, H2BW1, DHFR, SYNGR4, OR52I1, KLHL14, BEX2, NUP133, ANKRD60, ZNF711,
SOWAHA, SNX10, COL2A1, RPL36A, RPL41P2, CKB, LRATD2, HPCAL4, SLC44A5, ZNF24, NRARP, NHLH2, CHRNB2, RPRD1A, C2orf72, CSNK1E, CDT1, WDR38, EZHIP, CRYGD, COCH, HOOK1, DPYSL5, TAS2R2, HDAC1,
EMX1, FAM199X, CD80, GPR50, NUP210, PRRT4, MAGEA2B, DDX11L8, LONRF3, OLIG2, DMRT3, PAN2, CALCB, CICP16, RP5-862P8.2, ANKRD34B, MYO3A, MPI, MAZ, MAPK15, EXO1, CCDC117, RP11-364B14.3, ISYNA1, RACK1,
MNX1, DENND11, CFAP276, RNF225, RASGEF1C, RPL29, LENEP, TMEM74B, HES4, PLS3, HNRNPA1, ALDH5A1, RP11-546B8.6, KCNJ4, DERL3, AC073464.7, RHPN1, RBBP4, ZBBX, JAG2, LBR, FOXRED2, AMBN, H1-0, AC012362.3,
AL589743.1, GLO1, DHH, RPSA, RPS6, MZT1, KHDRBS1, EPB41, RP11-8J9.5, NUP205, MARCKSL1, DIS3, PNMA8A, CALR3, CPVL, AK2, LRFN1, MST1, EMD, RPL7A, SCML1, HMGN1, PCP2, CDH23, CRYGFP,
RPL3, RP11-452K20.1, BEX5, DARS2, H1-8, USH2A, SERBP1, RPL24, RP11-126D17.1, CSAG3, RP11-214N15.5, RP11-272G22.2, MAGEB2, C1orf35, RPS15AP9, SMLR1, AGTR2, SMC1A, NCBP2L, RP11-305L7.5, PKMP4, RPL8, RPL34P33, AC006445.6, RP11-83M16.4,
RPS7P6, DSG2, PRR14, GLB1L2, MPPED1, METTL21C, MYBL2, PGAM1P2, RP11-538P18.1, DACH1, LA16C-60H5.7, CYP4F33P, CYCSP48, MAP7D2, RPL18, HMGA1P6, EEF2, RPS2P5, RPL36AP6, CNN2P10, RPS8P6, RP11-554D14.2, DSC2, RP11-1029M24.1, AD000091.3,
BP-2171C21.4, ZBED10P, NBEAP3, PGK1P2, GAPDHP44, PPM1E, USP1, ZBTB33, KRT8P5, LPAR4, LMTK1, AC099535.4, HOXC13, PKLR, MAJIN, GALNT13, RP11-147K6.2, RP11-44N17.1, RPS7, PHF10, RP11-313E4.1, AC004854.5, GNAI2P1, HNRNPA3, LHX6,
MERTK, POTEKP, CEBPG, RPA2, NMU, GOLGA8T, RP11-296A18.5, RPS17, MAGEA2, ZNF664, CTB-85P21.1, RPS8, GAPDHP29, AHCYP2, GLA, HIC2, CA3, CCT4P1, RP11-388B24.4, RFC5, NOXA1, VARS2, YARS1, ANP32A, PTP4A1P2
